Gene set: HP_ABNORMAL_RESPIRATORY_MOTILE_CILIUM_PHYSIOLOGY
Species: Homo sapiens
Database: MSigDB 2026.2.Hs, Human Phenotype Ontology
Description: Abnormal respiratory motile cilium physiology. Any functional anomaly of the respiratory motile cilia. [https://orcid.org/0000-0002-0736-9199, MP:0011055]
Exact source: HP:0012261

Members (36):
CCNO, DNAAF1, NME8, DRC2, DNAH9, ODAD2, RSPH4A, CCDC40, SPAG1, DNAI1, DNAAF4, ODAD3, RSPH3, DNAH5, RSPH1, DNAH11, DRC4, DNAAF5, STK36, TTC12, ODAD1, ZMYND10, CFAP298, DNAI2, CCDC39,
DNAJB13, CFAP300, DNAAF3, RSPH9, DNAAF19, HYDIN, DNAAF2, DNAL1, CFAP74, DNAAF11, DRC1
